aromatase excess syndrome
Mus musculus, Alliance of Genome Resources disease annotations

A reproductive system disease characterized by increased extraglandular aromatization of steroids resulting in heterosexual precocity in males and isosexual precocity in females, and has material basis in autosomal dominant inheritance of fusion of the aromatase gene (CYP19A1) with various partners, brought about by translocations and resulting in gain of function of the CYP19A1 gene.

Identifier: DOID:0090122
Synonyms: AEXS; aromatase deficiency; familial gynecomastia; familial gynecomastia, due to increased aromatase activity; familial hyperestrogenism; female pseudohermaphroditism due to placental aromatase deficiency
Parent terms: is a gynecomastia; is a reproductive system disease; is a inherited metabolic disorder
Evidence codes: IEA electronic annotation; TAS traceable author statement

Associated genes (1):
- Cyp19a1 (cytochrome P450, family 19, subfamily a, polypeptide 1): implicated, TAS (Tg(Cyp19)C2-3Rrte) PMID:11358670 | implicated via orthology, IEA based on CYP19A1 (Hsa)
